Disease: congenital disorder of glycosylation Il
Species: Mus musculus
Database: Alliance of Genome Resources disease annotations
Description: A congenital disorder of glycosylation I that is characterized by progressive microcephaly, hypotonia, developmental delay, drug-resistant infantile epilepsy, and hepatomegaly and has material basis in homozygous mutation in the ALG9 gene on chromosome 11q23.
Identifier: DOID:0080564
Synonyms: ALG9 CONGENITAL DISORDER OF GLYCOSYLATION; CDG1L; CDG Il; CDGIl; congenital disorder of glycosylation 1l; congenital disorder of glycosylation, type 1L
Parent terms: is a congenital disorder of glycosylation type I; is a autosomal recessive disease
Evidence codes: IEA electronic annotation

Associated genes (1):
- Alg9 (ALG9 alpha-1,2-mannosyltransferase): implicated via orthology, IEA based on ALG9 (Hsa)
